# animal organ formation

Organism: Mus musculus
Source: miEAA, miRPathDB GO Biological process mature

microRNAs (2):
mmu-miR-503-5p, mmu-miR-664-3p
